cellular response to purine-containing compound (GO:0071415)
Mus musculus, miEAA, GO Annotations indirect mature

microRNAs (5):
mmu-miR-1192, mmu-miR-320-3p, mmu-miR-340-5p, mmu-miR-425-5p, mmu-miR-495-3p
